Organism: Mus musculus
Source: miEAA, miRTarBase mature

microRNAs (2):
mmu-miR-3470a, mmu-miR-9-5p

microRNA set: Elmod3
